# KEGG_MEDICUS_REFERENCE_AUTOPHAGOSOME_LYSOSOME_FUSION

Organism: Homo sapiens
Source: MSigDB 2026.2.Hs, KEGG MEDICUS pathways

Pathway Definition from KEGG: RAB7A+CLN3 == PLKHM1 == HOPS == LC3. Autophagosome-lysosome fusion. Pathway ID: N02021. Pathway type: Reference. Pathway class: nt06550 Lysosome biogenesis.

Members (13):
CLN3, MAP1LC3A, MAP1LC3B, MAP1LC3B2, MAP1LC3C, PLEKHM1, RAB7A, VPS11, VPS16, VPS18, VPS33A, VPS39, VPS41

Exact source: N02021
